# mmu-miR-27a-5p

Organism: Mus musculus
Source: DIANA-TarBase v9

Targets supported by HITS-CLIP (182):
Pum2, Eea1, Klf7, Tlr13, Slc72a1, Cyfip1, Anapc5, Brpf1, Pias1, mt-Nd1, Wdr11, Chd8, Birc6, Kdm7a, Spire1, Bcar3, Klf6, Tmpo, Ssh2, Map4k3, Prr12, Cic, Cntln, Gan, Pcdh7,
Srcap, Wdfy3, Eif4g1, Ctdspl2, mt-Nd5, Arhgef2, Nfat5, Pitrm1, Tmem164, Rps6ka3, Arl4c, Prrc2a, Ier5, Cux1, Qser1, Itga6, Nfkbiz, Hells, Dstn, Sephs1, Ncoa1, Faf2, Arrdc1, Eif5, Tnrc6a,
Sp3, Jarid2, Atad2b, Btg1, Mycbp2, Plcb2, Atxn7l1, Tln1, Gmpr2, Ifit2, Snap23, Epn1, Ro60, Arhgap5, Sec24c, Mef2a, Cacul1, Fmn1, Smg1, Elmo1, Rai1, Yme1l1, Smcr8, Prrc2c, Nckap1l,
Gdi2, Zcchc2, Spacdr, Hnrnpk, Smarcc2, Pde4d, Ifnar1, Lpp, Bpnt2, Pkd1, Nfatc2, Slc25a3, Nup153, Cep170, Canx, Prkaa1, Dym, Ahnak, Arap1, Ncor2, Cpd, Thbd, Skp2, Nbeal1, Mapk1,
Phf3, Mphosph10, Plec, Cad, Nsd2, Ythdc1, Letm1, Hmga2, Vti1a, Ppp1r18, Cabin1, Rock1, Nfatc1, Macf1, Ash1l, Ehd1, Nsf, Sgpl1, Coro1b, Rab5c, Zhx1, Fndc3a, Slc9a1, Ccdc28b, Rbl1,
Ell2, Calm2, Necap2, Zfp212, Brd4, Arid4a, Ylpm1, Tnrc18, Fkbp15, P2ry6, Setd1b, Huwe1, Map7d1, Ndst2, Sppl2a, Nipbl, Pros1, Atp2b1, Rgp1, Abcc1, Pdia4, Ube2w, Abl2, Dnajb9, Anxa7,
Maz, Iqsec1, Ranbp2, Rxylt1, Tet3, Lpin2, Eif4g3, Zdhhc12, Niban2, Dock10, Vwa5a, Ppp1r12a, Aopep, Samtor, Slc44a1, mt-Nd4, Ivns1abp, Btaf1, Cdipt, Fubp3, Bptf, Creb1, Clcn3, Ncor1, Akt3,
Pcf11, Crebbp, Trip12, Ube2f, G3bp1, Colec12, Kmt2b
